Organism: Xenopus tropicalis
Source: Gene Ontology annotations
Aspect: biological process
Evidence codes: IBA biological aspect of ancestor

Genes annotated directly (1):
- gtf2h5 (general transcription factor IIH subunit 5): involved in, IBA

GO term: nucleotide-excision repair, preincision complex assembly
The aggregation, arrangement and bonding together of proteins on DNA to form the multiprotein complex involved in damage recognition, DNA helix unwinding, and endonucleolytic cleavage at the site of DNA damage. This assembly occurs before the phosphodiester backbone of the damaged strand is cleaved 3' and 5' of the site of DNA damage.
Identifier: GO:0006294
Synonyms: nucleotide-excision repair, preincision complex formation
Parent terms: is a protein-DNA complex assembly; part of nucleotide-excision repair
